16081686-SuppTable3
Homo sapiens, Harmonizome dataset GeneSigDB Published Gene Signatures

Study: PMID:16081686
Link: http://genesigdb.org/genesigdb/signaturedetail.jsp?signatureId=16081686-SuppTable3
Set type: PubMedID
Association: gene-PubMedID associations by PubMedID of publication reporting gene signature
Measurement: association by data aggregation

Genes (8):
- CD74 (CD74 molecule)
- HLA-DMA (major histocompatibility complex, class II, DM alpha)
- HLA-DQB1 (major histocompatibility complex, class II, DQ beta 1)
- HLA-DMB (major histocompatibility complex, class II, DM beta)
- HLA-DPA1 (major histocompatibility complex, class II, DP alpha 1)
- HLA-DQA1 (major histocompatibility complex, class II, DQ alpha 1)
- HLA-DPB1 (major histocompatibility complex, class II, DP beta 1)
- HLA-DRA (major histocompatibility complex, class II, DR alpha)
